Organism: Mus musculus
Source: Alliance of Genome Resources curated wild-type expression
Aspect: anatomical structure

Genes expressed here (5):
- Gad2 (glutamic acid decarboxylase 2): (TS28, RNA in situ) PMID:33055197
- Nmb (neuromedin B): (TS28, RNA in situ) PMID:33055197
- Rln3 (relaxin 3): (TS28, RNA in situ) PMID:33055197; (TS28, knock-in reporter) PMID:33055197
- Slc17a6 (solute carrier family 17 (sodium-dependent inorganic phosphate cotransporter), member 6): (TS28, RNA in situ) PMID:33055197
- Slc32a1 (solute carrier family 32 (GABA vesicular transporter), member 1): (TS28, RNA in situ) PMID:33055197

Structure: nucleus incertus
Identifier: EMAPA:38181
Parent terms: is a brainstem nucleus; part of pons
